Common genes between cell
Homo sapiens, Enrichr library Enrichr Users Contributed Lists 2020

Set type: gene lists contributed by users
Resource: https://maayanlab.cloud/Enrichr

Genes (9):
- ACTR6 (actin related protein 6)
- ASNSD1 (asparagine synthetase domain containing 1)
- ATXN1L (ataxin 1 like)
- CTSS (cathepsin S)
- LSG1 (large 60S subunit nuclear export GTPase 1)
- PTPRCAP (protein tyrosine phosphatase receptor type C associated protein)
- RPS20 (ribosomal protein S20)
- TCEA3 (transcription elongation factor A3)
- TCTN1 (tectonic family member 1)
